Transcription factor: ZNF600 (zinc finger protein 600)
Species: Homo sapiens
Database: TFLink, small- and large-scale evidence

Targets (3403):
RACGAP1, COX16, ZNF286B, NAV3, UPF1, COA8, ALG5, SOD2, FBXL3, BIRC3, HIP1R, ETV5, FDXR, SYAP1, TMEM72, SKOR2, TSPAN1, CNN3, PAX2, ZNF790, TTC5, PCCB, CABLES2, GOLGA8A, INIP,
XRCC1, SAP30L, RBMXL1, CDCA3, LOC102724159, PINX1, PAAT, GAREM1, FAM124A, TFAP2A, COMMD8, RPS6KA5, MED15, SYNJ2BP, STN1, SPIRE1, TMEM219, PER2, ELP1, SHC4, BCL2L13, USP21, GOLGA3, ANKRD2, PIERCE1,
RHOT1, HIC1, CETN3, EGR1, TMEM144, ARMC6, NVL, SPACA5, HOXD1, STAT2, SRFBP1, SURF1, PPP2CA, SBK2, OTUD7A, TTPAL, EGFLAM, BDNF, CCDC12, PPP2R3C, TSPAN17, MBD4, ZNF18, PARP8, DPF2,
AGAP3, GRIN3B, OXNAD1, DNAJC2, UST, AMPD3, SSX2IP, RGS20, FLNB, HYLS1, STK32C, HOXB7, COQ6, CABP1, DCLRE1C, RAPH1, EIF4A1, ZNF518A, LIN37, DUSP14, CMTM4, CCN2, HOXC4, DUSP13B, MAP2K5,
SCGB1D2, TPD52L1, WIPI2, PTOV1, RINT1, STK24, LINS1, PITPNM2, PCSK1N, ATP23, CREM, TARDBP, TMEM106B, DNAAF3, CYP4V2, SULT6B1, TAS1R1, BMP8A, ARAP1, COMMD4, ZCCHC7, FAM114A2, PKMYT1, SARS2, COL6A2,
PEX39, SIN3A, STXBP5, USP31, RBM48, PPP1R14B, RNF215, PRTN3, BRF1, FGGY, PIGC, RNF40, ISLR2, TTC38, DISP2, HDGF, PDK1, KANK1, PSD3, EIF2S1, GLT8D1, THUMPD2, PSG4, PRDM15, TBC1D13,
SEPTIN8, MCOLN3, THEM6, CENPU, ECT2, GEMIN8, UQCRC2, PPM1D, AIFM1, MRPL54, MARS2, WDR48, MAP3K20, BACE1, PHF12, ATG4B, AP4M1, VWA5B2, TSPAN14, DHRS13, GGT1, DNAJC5B, SMARCA5, HEATR6, MRPL1,
NECAB3, PALM3, PCOLCE, FBXO46, ZNF225, SCAMP4, SMG7, DIP2A, RALGPS1, TLE1, JDP2, SLC30A10, MSANTD2, CNTNAP3, GPAA1, HECTD1, STX2, PMVK, DAXX, CDKN1A, NRP1, MLEC, CSAD, STUM, SPRY1,
DCXR, EIF2B1, ZNF414, SUV39H2, KLK4, MAP1LC3B, FAM131B, RNF7, GTF3C5, PIEZO1, GORASP1, ZNF202, CYB561D1, MAPK8IP2, HOXA4, GPLD1, PEDS1, CEP72, SUPT5H, DCAF17, DBNDD2, GALNT11, SF3B5, UBE2D4, MRPL41,
SLX9, PRKCH, CRIP2, STEAP1, USP49, RBM14, ZSWIM4, COX5B, HYOU1, DDRGK1, INSM2, TEX19, LIFR, MED26, HLA-DMA, UBXN1, QKI, STX1B, SP8, EFEMP1, TAF5L, NECTIN1, NRDC, FBXL12, ALKBH8,
DFFA, TPRA1, CCM2L, FIGN, MTERF3, CLDND2, GSK3A, HIF1AN, PPP2R5C, PTPA, NPRL3, NELFA, DIDO1, CAPNS1, KICS2, ZBBX, BIRC7, FAM174B, AEBP2, COXFA4, MARK2, SKIC8, VEZF1, ARHGEF37, ZFAND3,
ZFAND6, SLC35E2A, NMT1, COPB2, CHD7, RAB3D, FAM237B, CDKN2B, PLGRKT, FSIP2, MAPDA, UBTD1, SDF2L1, UCK1, DLST, NDUFAB1, GRIP1, RERE, ARHGEF5, LTBP3, SYNE1, CCDC62, ZNF581, MDM2, SMAD6,
GLOD4, SFXN5, JAKMIP2, WDFY1, CCT8, M6PR, ZNF200, MPC2, WDR73, PACSIN2, ASB13, NUDC, NEDD4L, RPL27A, CCDC192, CXXC1, FNTA, THAP11, RBM12B, ZBED4, LIMA1, TMEM37, ZMIZ1, CRIPAK, POM121L2,
SH3RF1, ZNF2, CADM1, DDB1, FURIN, ATP5F1A, CFAP69, REEP6, CHMP4B, BRF2, SSB, TXNDC5, MAPKAPK3, PCDH15, UBLCP1, H2BC21, CYP2R1, KIFBP, TNFRSF10C, IFNLR1, KCNQ2, STEAP2, GABBR1, USP42, DBP,
ANAPC2, PRSS23, SPTBN4, CCDC159, CDK10, MRPL30, CREB1, CDK11A, FAM89A, ERF, SERINC4, ZNF512, PLEKHH2, NUDT5, TMEM82, CDH2, HOXD8, ELK3, YPEL3, GOSR1, COL5A1, TBC1D24, TSPAN13, PDXK, DNAJC4,
CRYZ, PDLIM2, ARAP3, SLC22A17, KGD4, TES, SKIC3, RSU1, ACTN4, CCDC15, PRXL2C, TRAF4, ILRUN, GMNN, ZNF121, ATF6, AKT1S1, TMEM91, KCNK1, FBXL14, ORAI3, CRY2, LRRN2, CASTOR3P, TTC9,
RBM43, MAML3, HOXA13, ENOX2, GMPS, PFDN1, STARD10, KLF10, ATL2, BABAM2, TNFRSF1A, PCTP, MGAT3, KIF5C, ASPG, STAP2, CHAF1B, SSH1, F2RL2, INSYN1, FTSJ3, LSM10, PGBD5, APC, ERC1,
FAAP20, HOOK1, RCL1, MRPL33, TMEM205, RRM2B, MAT2B, ASXL1, PDE7B, SEMA5B, YAF2, COP1, IL34, TRMT5, TMEM154, SF3B6, SLC16A1, LARP4, NLRP14, IQSEC1, METTL2B, PIAS4, ESAM, CCDC57, GRM3,
MAST2, RTL6, BMP8B, KCNMA1, KLHL28, RPS4X, PTTG1IP, LMF1, ALDOA, UBASH3B, SPRYD3, POLA1, CD22, TRAF5, KCNB1, UFM1, TBC1D25, CLN3, TRMT10B, KDM7A, PNMA2, RPS27L, HIRA, PHB1, WHAMM,
ANKRD61, FRS3, CDKL1, ABCF2, NDUFS2, FAM20B, STX11, USP22, TPCN1, BRINP2, KPNB1, CRBN, GBX2, TMEM138, PAK5, AQP4, MKLN1, RAP1GAP, RIMS2, PDE6D, HIBCH, C1orf53, RRP9, EHD3, RXYLT1,
ZNF740, TUT4, ZNF583, SVIP, MAP4, MEIS1, NFE2L2, RBM42, FAM229B, KCNJ2, ETAA1, USP45, MED29, MRPL4, RNF150, SRC, RNF6, ACVR1, SENP3, FUT8, ARL2, ZNF555, FIBIN, CPSF7, RNF44,
PRDM7, MYL5, CEP131, CREBL2, SH3GL3, ACIN1, RPRD1A, GCNT2, ARHGAP11B, FLRT3, CLNS1A, TFDP1, NAPRT, RAMP1, TCFL5, CDH24, LARP6, AKAP8, INO80, PDCD2, OTULINL, UFSP2, KLRG1, FBN3, SCGN,
MANSC1, UVSSA, ZC3H18, TMEM18, PLXNA3, MTCP1, KLHDC10, GRM1, NUDCD2, CCDC175, MIEF1, REEP3, SOCS3, FXYD5, PPT1, CREB5, NDE1, DUSP11, HABP4, GTPBP3, SPATA24, HSD11B2, TFDP3, SMC1A, RRAS2,
LMTK2, TGM2, L3MBTL3, GFM1, AFAP1, WDR7, CDC20, UBE2F, KANSL1, DACT1, TCTA, OSBPL7, ZNF181, ZFHX4, TMEM200C, PAQR4, NAXD, TCEAL1, TP53I13, SPG21, BACE2, CD274, ZNF772, USE1, ELANE,
XYLB, CACNB4, CDK2AP2, SOX13, ANAPC5, NAGLU, PKD1, FLII, PAAF1, WIF1, CFAP184, ZNF543, SEC14L2, SINHCAF, CNPPD1, PMS2, NLN, TMCO4, PARP12, PCID2, RAPGEF3, CP, ANXA11, SRSF3, NYAP1,
GSX1, FMO4, RNF31, SSBP4, ZNF214, TBC1D14, AMMECR1L, RECQL5, INTS6, TBCB, ANGPTL6, ZNF20, SEPTIN1, BOP1, TMEM266, TRIM29, LPCAT4, INHA, RHBDF1, GLIPR2, CSK, APEH, CFAP57, BZW1, DGLUCY,
EDEM3, PLEKHG3, SYNGR4, AIRIM, CDC42EP1, MIPOL1, ST8SIA2, CDIP1, GPATCH3, CDAN1, CXorf58, MTUS2, PLAAT1, ARHGAP4, IK, IFT56, FKSG49, EPPK1, SF3A3, CNOT7, NKTR, SLC4A2, JMJD1C, ATP6V1B2, ZFP90,
FBXO3, CETN2, KANTR, MFN1, NKD1, PLEKHF2, PPP4R1, ADAMTS19, PCMTD1, MRPL51, DGKZ, SKIC2, CTNNA1, SNTA1, WDR81, CPLX2, SMAD3, NAGK, NDUFB7, NANOS3, EDRF1, KAT6B, DHDH, NRSN2, PRICKLE2,
OVOL2, ETV4, DOP1B, BLVRA, KLHL25, P3H3, YY1, ATG2B, POM121, RTN1, CREG1, TENT5C, ANKRD33B, PUS10, LYNX1, RAB6B, JADE1, PPIG, RYR2, IFT74, ARL2-SNX15, CD47, IGDCC4, HIVEP1, ATP6V1C1,
C15orf40, TYK2, CASTOR1, SLC6A6, ZBTB18, GALNT3, KIAA0319, TMEM164, SOCS4, MAN1A2, PLEKHG5, SEMA7A, KLHDC2, GALNT13, NAA60, ABRACL, SPG11, LENEP, ZNF345, MGST3, RILP, TOR1AIP2, TOGARAM1, CUL9, L3MBTL4,
UBE2D3, ECSIT, ANK2, YIPF6, EIF4A2, SPIDR, FGD2, HMGB2, SCG3, FOXF2, POPDC3, PDE2A, SMG6, FAM111B, TNKS, RPA2, SACS, ZNF664, GHRL, NAV2, ETS1, ERBIN, DNAJB13, SSR3, GINS1,
YBX3, SATB2, TXNDC12, LACTB, NLGN2, NAB2, ATP2A2, BMP4, TRIM5, L2HGDH, AZIN1, STING1, LRRC2, SLC31A1, IMPA1, TBCK, MACO1, KCTD16, WDHD1, EPM2AIP1, PRTFDC1, RPS6KA3, EFCAB7, DENND10, ATAD3A,
FANCC, ADRA1A, MPLKIP, MIIP, TUSC1, MAP3K11, MYRIP, TOP3B, PTPRB, TMT1A, RPGRIP1, ATXN7L1, SMTN, ANKRD36C, PFKM, LRRC74B, TEX22, EIF2B5, TRIM33, RAB5B, SNAP47, SARDH, IRF8, ATG13, PRUNE1,
PIP5K1C, FOXA2, KMT2D, KLHL8, P2RX2, UBFD1, CLASP2, HSPA6, SPOCD1, ALDH6A1, TVP23C, ZNF567, DNAAF10, PEX14, PPP1R7, ASPH, ZNF783, CSNK2A1, BBX, CAMKMT, WDR45B, LIMS1, BHLHE41, PRIMPOL, GHRHR,
HYAL3, PAK2, TAF15, PLD3, PIP5K1B, WDR43, GPNMB, RFX5, KHDRBS3, RASL11B, ZMYND19, INPP4B, CCDC136, PIK3CA, EIF4E, PDLIM7, FKBP3, PSD, GLS, NR1H3, AP3M1, RPTOR, FERMT2, MFAP3, IL21R,
SAE1, UGCG, NUFIP1, PRTG, MAST4, KCTD1, TEX261, METTL25B, ARID5B, HEATR1, ZCCHC2, ITGA6, URI1, ATG4A, CALCA, KLF2, HK1, FAM107B, ITGB1, GCC1, FNBP4, MTUS1, TMEM45A, TBC1D4, GABPB1,
CASK, MRS2, GJA3, UQCC1, ELMO3, PMP22, TRIT1, PRORP, CHD8, PRR15, LITAF, GTF2F2, PTP4A2, CLDN23, SYT2, USP7, ZFYVE28, RYR1, FAM53B, PROS1, SLC2A4, SAT2, RPAP1, FOXD1, TRMT44,
CEBPG, GDPGP1, DNAJA1, CCAR2, NMD3, NFKBIB, GRHL1, DLL4, ATP13A3, RCC2, SNRPB2, ZDHHC16, GARIN5B, LAMP3, MTA2, ATRNL1, JTB, MCC, ARHGEF16, PLEKHA5, WDR83, GARIN5A, OSCP1, NCALD, MAP3K4,
ZNF669, MCM4, TNFRSF1B, CXCL16, PSPH, MKNK2, USP36, TMEM70, GFPT1, E2F1, ARPP19, ZSCAN31, USHBP1, TMEM44, ALKBH6, DNAJC13, MED23, MRPS35, MYH9, BRCA1, SEC61B, CSNK1G3, DEPDC1B, DUSP15, RABGAP1,
SLC36A1, KLF13, GGACT, SRSF2, FTSJ1, PLAUR, BAZ2A, SYNDIG1, SRRM2, TLE3, ABHD11, PLSCR1, KCTD4, KSR1, RPUSD1, FBXO10, MACF1, KDM5B, CCDC24, SLC22A5, GHR, TICAM2, PTPRG, PLCG1, HP1BP3,
ADRA2C, AGK, METTL8, ATXN10, DPYSL2, AKAP13, ISL1, LIN52, MLLT6, TTLL4, NUP43, FMR1, RPL7, LDB1, NMT2, ATP11A, EPN1, DKFZp434P228, TSKU, ATXN1, GET4, NUSAP1, DUSP5, ENTPD6, CANX,
ABCB9, ZNF570, INTS6L, LRRTM2, SEC24B, LIN7B, VGLL4, BLCAP, YDJC, MAPRE2, ARSK, DCUN1D3, CARHSP1, RGMB, ZNF641, MGAT1, ACACB, SCN1B, BLTP3B, PLCXD1, HDLBP, CFAP52, UBE2F-SCLY, PRDM2, RILPL1,
WDR31, IST1, C1QBP, TTLL5, ANKRD24, TMOD1, SLC60A1, NPPB, ARID5A, RGL2, SCAMP2, HNRNPA0, BMI1, DERL2, FAIM, CDC42SE2, MGAT2, CTDSP1, HDAC5, CEMIP2, SMARCD3, VRK1, BMP2K, WDR26, MDFIC,
ATOSA, PLEKHN1, CAP2, ACBD3, IFTAP, H3-3A, IGSF3, NFU1, PROSER3, IL6ST, ATP10D, PRSS8, KIF13B, SDCCAG8, ELK1, KLHL7, CUEDC1, GPR20, SND1, ATG2A, SPATA20, IL17RA, SHPK, MTG1, RHBDD3,
RBFOX3, GON4L, SHOC2, TIGD1, GBX1, FOSL2, ZNF397, ZSCAN9, MSL3, TTC39A, PCSK7, C6orf89, PPM1K, NTS, RFC5, ATP1A3, MMP24OS, MPHOSPH9, SLC41A2, ARID1B, RHOA, CFB, ARHGAP10, RTL8A, RCOR3,
TMEM175, KIF11, GJC3, PYGO2, DHX8, ERICH6B, TSLP, CUL4B, PSMG4, COA4, PCGF3, PNPLA6, BCL2, WBP11, RASAL2, PPP1R16A, ZBTB38, PGCKA1, ZNF223, CCP110, NUS1, RAB4B, POLR1C, KRT19, TWNK,
STXBP5L, SEPTIN2, RBKS, DHX32, TBC1D19, KATNAL1, TMEM8B, BCO1, EVA1A, SDF2, NRBP1, SAR1A, C10orf53, NR2F1, EIF2AK3, SLC61A1, NDOR1, ACADM, ZNHIT3, SOX2, AHSA2P, SNAPC2, ASXL3, ZNF461, ZDHHC18,
PPP1CC, NBR1, SPATS2L, MAP3K2, PHTF2, RNF144A, PHF19, ZNF365, ADGRB2, PAF1, FBXL8, LRRC17, ZNF860, TRPM4, COL12A1, ARAP2, ELOVL1, DIRAS2, RNF168, HMGN4, CWC22, ZNF480, DTWD1, SSTR5, TLK2,
AAAS, FBXO31, CCDC180, TRAPPC4, GSDMA, ROCK1, HS6ST1, LIPT1, TAB2, TFIP11, DOK6, PPIL6, C1GALT1, TRPM7, C8orf34, PHC1, RABGAP1L, TP53, FNDC3A, ETNK2, QTMAN, ADAM9, DENND4B, B4GALT2, PITPNM1,
PROSER2, TMEM256, SVIL, ARL8B, HSD11B1L, DDX11, PCDHAC2, IVNS1ABP, CRAT, LIMK2, ABLIM1, EPHX2, RNF19B, RAD54L, DLGAP4, PNPLA3, TIMM23, ETFB, HOXD3, TEAD1, CARS2, PKIG, RPS7, SPATA4, C1QTNF6,
VCP, PEX3, GFPT2, PALMD, TOMM20L, C1orf52, TENM3, HR, GNA13, ATF7IP, GALM, NOC4L, GLRX3, FZD2, C15orf61, ABITRAM, NXT2, CLTB, TDRD3, AKAP12, MEAF6, TYW1B, PLEKHM3, SEPTIN9, SNRNP70,
TMEM130, SLC27A1, TRIO, PPP2R2A, MYLK, CIC, MEGF6, SLC38A6, MCEE, TMC4, GPR3, B3GALNT1, SERINC5, NXNL2, HEXB, SPRY2, AJUBA, RNASEH2A, LONP1, SLFN5, SSU72, RUMY2, RPAP2, UQCRB, CDK5RAP2,
KCNH2, PRKCD, ODAD3, TBCD, RPL36AL, FREM1, NABP2, TPP2, PLD5, SLC2A1, DENND2B, RGS9, TMEM14B, ANKRD31, C20orf204, TENT5A, MTLN, MAP7D1, TMEM203, SLC25A37, NOL9, PIGQ, PARP10, SPATS2, DPYD,
LHX9, TSLIG3C, ABCD3, SGPP1, SNUPN, CYP2E1, PARP6, POU6F2, BTF3L4, GCAT, SMAD2, GPBP1, GJA1, CFAP61, TMEM120A, DR1, PTBP2, SECISBP2L, SLC4A5, BZW2, OCC1, RPS25, RPH3AL, SPSB3, SLC48A1,
AMBRA1, MIR9-1HG, PTPN12, MAFG, FNIP2, DNAJB4, BCAS3, ITGB5, LYPLAL1, ZNF596, ABTB3, ACSL6, PAK1, GINS4, SLC39A14, LRRC45, MYPN, NBL1, ECPAS, PTDSS1, FRMD4B, TGFB2, RNF126, LRRC71, METRN,
PFKL, ZHX3, EXO1, NSUN6, LRRC8D, ABCB6, ZNF280B, CCDC85A, RTN4R, PRKCE, WDR33, CPT1C, SPICE1, NSD2, RAD52, TIMM22, KLLN, ARV1, SGO2, MPHOSPH10, DENND6B, CDC42EP4, MRPS2, EIF2D, FGF1,
GARNL3, NPTX2, NUBPL, CENPC, ZNF774, NTMT1, NFE2L1, SLC46A1, GRIK5, SPCS3, RANBP17, KBTBD6, EPM2A, CHCHD10, KIAA1217, KMT2C, SERPINE2, SLC15A1, SLC7A1, CAND1, RHOU, KAT6A, EPOR, PSMC2, THADA,
DMAC2L, CDK18, SRRT, RAB11FIP5, WDR17, COPG1, OSMR, EPHB4, GSKIP, TCF7L1, MTMR11, ARHGAP42, TBC1D5, CLEC16A, KDM4D, S100A2, CD276, ACAD10, POU3F1, TNIP1, TMEM87B, MED18, NDRG4, ACOT7, AMD1,
CHMP3, ZNF382, MAPK3, PRKCZ, RGS3, HAND2, EED, SEMA3B, RBFOX2, ASCC1, TTC21B, ADSL, PMEL, DOCK4, RANBP2, KATNB1, SPOCK2, GPALPP1, GALNT12, SLU7, DYRK1A, PSMC5, ZNF286A, CTNS, NT5DC3,
PTPRJ, RAPGEF5, SLC11A2, SMIM29, DCTN4, PNPLA7, NUDT22, AHNAK2, ENSA, APC2, PLAT, ZNF91, FAXDC2, FANK1, CRYBG1, JARID2, DKKL1, TMEM60, L3MBTL1, RABIF, HSPG2, BIRC2, FEM1B, ACE, ZFP37,
PLCB4, SGF29, PLPP7, LRRC41, ANKRD53, TXNDC16, KDELR1, ZNF792, ZNF747, TAFA2, TMEM129, NHSL1, NTAN1, SLC25A51, DIAPH3, METAP1, TRPT1, RBM19, NDUFS3, GOLGB1, EIF3J, BOD1, ECHDC2, CASP3, CYBC1,
TRIM68, PKDCC, CADM2, CSRNP3, NHLH1, CBFB, NR2C2, PGAP4, RGS7, GRIK3, CSNK1A1, DCAF6, THTPA, ZNF552, EPS15L1, EXOC1, ATP6V1D, PRKACB, FBXO33, GNAI3, ZNF226, ISG20, ST8SIA1, BRAP, TOLLIP,
UNC45A, ARF1, PPFIBP2, EEF1A2, MTHFD2, C11orf91, EGLN2, UQCC6, CHPT1, CIT, RIOX2, ATP1B1, MAP3K6, TNFRSF10B, GPR107, SLC66A3, PPAN, SEH1L, ELMO2, TBC1D30, PTPRK, LRRC27, VPS26C, PLXNC1, TPRKB,
SCGB2B2, ID4, HNRNPLL, SUPT6H, EFCAB14, MICAL3, CA5B, TIMM13, MFSD11, CSRNP2, DHPS, FZD9, GRM4, APTX, ZNF793, GLI1, KCTD2, NSMCE2, CCDC88B, PTEN, LCN15, CRIPT, AGTRAP, SPEG, DDX41,
SIRT2, SREK1, TTI2, TLE5, GARIN2, GFRA1, STX16-NPEPL1, MUC1, COL6A1, FNBP1, WNT2B, POGLUT3, TRAJ50, RNPS1, GHDC, BBS4, RTEL1-TNFRSF6B, TSGA10, TMEM62, STK11, IDS, HNRNPR, PLK3, MORF4L1, POP4,
PLTP, PTPRZ1, HLCS, HPCAL1, ATP5PO, CHTF18, TOGARAM2, LZIC, TECR, IFI6, RNF20, SMIM20, HAUS5, HDAC6, AKIRIN2, KAT7, DEDD2, ARL6IP6, ARL4A, BBS2, ZNF652, TRIM39, TUSC2, SYT14, ARHGEF2,
AAGAB, EFCAB11, CAMSAP2, PSMD2, ZDHHC23, EXOC7, BEGAIN, FAM86B1, ADAT2, OCIAD2, ARL5B, EIF4E2, ZC3H15, SEC61A1, FAM156A, DCDC2, TRIM28, RSPH14, HACL1, OSTM1, LRP12, MYL6B, ADAP1, LMNTD1, SCPEP1,
CLCN3, CFAP161, HM13, NUBP2, H1-2, ITSN1, CCNYL1, CHAC1, TOM1L2, ZNF239, LMBR1, RAI14, PHAF1, LETM2, BANF1, TP53I3, RECQL, RBPMS, PAQR3, SNRPC, GRIA2, GCN1, SPATA17, SETD9, CFAP96,
TNNI3K, GTF3C3, FAM227B, EIF2B2, NXN, TMEM119, CCDC174, ZNF526, DEPDC4, TEDC1, AKAP7, ART5, CENPA, PAQR7, PIPOX, FBXW8, AP2A2, TNFRSF19, C2orf81, BMP1, SMARCA2, FBXL18, PRKDC, OTX1, ZNF433,
ATIC, TXNL4A, PACSIN1, PLEKHA6, FBXW5, HOXC11, TRIP4, ARHGEF1, ESF1, NFRKB, NIT1, TRABD2B, PSME3IP1, PAPLN, COQ5, NOX5, RPL26L1, SGTA, RETREG2, TM7SF3, ATPAF2, TMEM52, CPVL, ZNF217, NDEL1,
CADM4, DUSP18, EFNA4, PCYT1A, ZNF14, ZBTB35, SAMTOR, ELMO1, NELFE, SYNM, HSD17B11, ZNF30, MED11, APOLD1, GMDS, CNPY3, TMED4, ITPR1, PLXNB3, MRPS10, FRMD8, ITM2C, RAB43, PSMD14, ZSCAN22,
TADA2B, TM9SF2, CYB5R5, SCAMP1, CRACD, PNRC1, ZC3H14, PLEKHM1, CRK, BPTF, SPART, ZNF182, PHLDB1, APLP1, ZNF219, PPM1H, PDP1, ENPP3, ELAVL2, STIM1, SLC19A1, SRSF4, TEKT1, SPR, TAF10,
LSM11, GMFG, SULT1C2, DCTD, URB1, RDH13, LIMS2, SYTL2, TMC6, MTFR2, ZNF850, NME2, UBE3C, SERPINF1, TUBB3, FGF12, IL13RA1, KCTD13, TGIF1, ZNF827, MARK4, ETNK1, DNAAF9, MANBAL, ITSN2,
PKP4, RAD21L1, SSH2, RSRP1, COL16A1, TPGS1, ZNF300, GOLGA5, PRELID3A, PPP3R1, KIAA0513, PPP1R13B, ZNF274, B4GALT4, DNPH1, AHCY, LAS1L, WASHC2A, TDP1, HTR5A, SRRM3, ADAMTS10, SAP30BP, CACHD1, RAD9B,
AXL, ZNF487, CXXC4, ADRB1, MICOS10-NBL1, PLA2G12A, KLHL9, CUL3, GRIK4, MAPK1, VCL, WASHC2C, METAP2, BTBD6, CCSER1, MTERF4, ANKRD36B, UBC, WWTR1, NIPA2, IQGAP2, AK3, RERG, ARHGEF11, MICU3,
DYNLT1, CMTR2, GNAS, SCYL2, MAPK8, MCFD2, SARM1, TAOK2, KLF5, GNB2, AHSA1, RTEL1, TTLL9, RASSF7, CDC37, SOX8, RPS6, KIF2A, CALD1, SLC35E4, PLA2G15, PHC3, BMAL1, SLTM, PCBP4,
LMNTD2, ERCC4, BARX2, SLK, KATNIP, CNIH3, GOT1, KRTCAP2, GALNT6, ARRB2, WDR83OS, PTPN14, CCNG2, NLGN1, HNRNPU, NPAS3, DAPK2, UBE2G1, GNPDA1, DEDD, CLTC, PAFAH2, FLYWCH1, WBP2NL, ATP13A2,
FRMD3, EMP3, USP12, TCF4, PTPN11, PEDS1-UBE2V1, MADCAM1, ACCS, SLC17A5, EWSR1, EMC10, SLC25A36, OBSL1, USP44, TRPC4, SLC25A39, NEDD4, SMTNL2, SLC35F6, SVOP, HID1, SRPX2, CAGE1, FKBP15, TBPL1,
HSPA8, SMARCD2, EPHB1, EIF6, ALDH1B1, HLA-DPA1, ARHGAP26, ZC3H12A, CCSER2, IQSEC2, FASTK, COBL, FHL3, DDIAS, CNOT6L, NIPSNAP1, TTC21A, EPB41L3, FZD3, R3HDM2, POU2F2, PRXL2B, TXLNB, BCKDK, PDXDC1,
RGS16, POLR2J3, NCKAP1, ANKRD29, ZMYM4, DCHS1, H2BC15, LZTR1, TGFB3, APOO, COX6C, LSM2, MLLT10, CELF2, ABHD12, CLP1, S100A10, PSMD4, DEGS2, SLC30A4, PHF21A, CTDSPL2, ARHGEF3, SCG2, HMG20B,
RAI1, BCL9L, ARRDC3, PDE4D, ACAP2, NOL4, EXOSC8, ORMDL2, EEF1D, IL32, KLHL22, MTIF3, TSEN2, DDB2, CPPED1, OGT, PREX1, APBB2, ZNF451, KIF25, LRRC4, LAMB2, ODAD2, LYPD5, LCP1,
CTSC, DOCK11, PNKP, PGLYRP4, PARP1, EEF2K, OTUB1, IL15RA, TRPM6, SIRT6, ADRA1D, USP54, G6PD, ADAM15, PIP4K2B, GCLM, PBX3, DNM3, SEC14L5, HECW2, HBM, LRIG3, ATP1A1, RAD51C, GOLGA7B,
BBS10, IL1RAP, TWSG1, SLC7A2, AHCYL2, ZNF133, COQ10A, DRD4, MTMR3, ANO8, EP400P1, SNRNP25, SYDE2, TMED10, FANCM, MAP2K4, FAM76B, ANKRD22, MMS19, COMMD3, ADGRA1, CLMP, NACAD, SLC1A3, TSC22D3,
PPP2R2D, ZNF302, AGFG2, SPINK2, MBD3, URGCP, LGALS3BP, ARRDC1, SEC22A, MAPK8IP3, LHX6, SPAG1, WDR91, ZNF432, SOS2, HPS4, CARD10, STX8, CHSY1, ATP6V0E1, PLEKHH1, IQANK1, SPPL3, CBFA2T2, TMEM201,
HNRNPA1, C1GALT1C1, PLEKHG1, OBI1, CHML, NKPD1, DNA2, OLFM1, CIBAR1, CCL15-CCL14, LUZP1, ATP2B4, TMEM259, RC3H1, IL6, GPR162, TMX4, GMEB2, RMND5A, B3GNT5, FBXO6, MON1A, SPAG4, TBC1D9B, ARL4D,
MAP3K3, FPGT, CDC42BPB, CLSTN1, ZFP36, CRYZL1, PROX1, NKAIN1, CAMSAP1, TMOD3, TYW3, ANTKMT, NFKBID, UBE2J2, CD6, VPS41, H2AC20, ORC5, RICTOR, FMN1, C10orf143, MMP16, MTFR1L, PRAG1, ZNF696,
AFF3, FAM111A, TUFT1, FERRY3, UQCRH, BLTP1, SELENOH, TP53INP1, CACUL1, MARF1, CCNJL, SMURF2, ATG4C, SH2B2, PAQR9, H2BC13, DGUOK, KHK, HPSE, SNTB2, JAZF1, MPP2, CFAP119, KYAT3, APBA3,
MAP1A, CSTF3, CITED1, TEP1, ADPGK, CAV1, PLEKHB2, HGSNAT, DDX51, PPP2R3B, MARCKS, FOXP4, YTHDF1, ABR, HSD17B8, MORN2, ZFAND4, DNAJC11, WRNIP1, HEY1, ABCA2, HES4, TPP1, INPP5B, TTC23,
KCNK5, PPIB, PRAME, PIK3IP1, RNF41, SPHK1, SLC22A23, ADIG, MTHFD2L, XPO7, UNKL, ARRB1, RTF1, TNFAIP1, TPRG1L, ZBTB20, MIS12, ARMC7, THOC3, DDX10, MCCC1, CELF4, ATM, KIFC3, ITGAV,
RRP12, FBXL19, C8orf88, APH1B, RSL24D1, GLMP, IKZF3, RANGAP1, PTPRF, CXCR4, CLASRP, C19orf12, KCNB2, RABL2B, STT3B, PLEKHA8, RGS8, ZSCAN23, MRPS12, ZNF438, YWHAZ, ZNF398, CARD8, THRB, HYPK,
ARID2, NEURL4, ADGRA2, RGS12, ELOB, IKBKG, FUS, RAP1GAP2, NUFIP2, B4GAT1, ADGRB3, TGFBR3, ATF7-NPFF, ZNF550, PWWP3A, FRS2, AGPAT1, CDKL4, ZNF19, ACVR1C, TJP1, CAB39, ZNF395, CCNI, ZNF620,
CD81, ODF2L, MIF4GD, KDM1B, NTRK3, TRAFD1, PIF1, MLF2, ZNF516, UBE2I, PDE11A, CPOX, LIMCH1, HVCN1, CDCA8, KBTBD3, SCN4B, HSPA4L, SLC25A22, GABRD, ARFGEF2, TMEM254, COLEC11, SETD5, ST6GALNAC2,
POLDIP3, ABCE1, RPL27, HTT, NOTCH2NLA, PARP3, CAMTA2, SRP19, FRZB, LRP11, GID8, BBS7, BOLA1, CHMP4A, CREB3L2, LGI4, SNRPD1, MLH1, PLAA, CHIC1, CDK4, DLX4, C11orf96, MTHFD1L, QSOX1,
LRP3, PHYHIP, RAB7A, BICD1, KDM4B, SSPN, RNF103, ENDOV, PRKRIP1, SMAD5, GFI1, ZCCHC24, MATCAP1, MAPKBP1, NDUFA2, SH3BP1, SPPL2B, FOXC1, DCDC2B, BNIP3L, RSPH4A, SEMA6A, ERG28, MYO5B, CEP170,
KBTBD4, BRCC3, SYT5, AK4, PDCD4, EGR3, ID2, NHS, CCNB1, RBM3, RPP25L, LAPTM4A, THAP10, PLXNB1, IFT54, RAP2C, MERTK, RDH11, PRPF6, LIG4, ASL, MYO9A, TSC22D4, LPGAT1, ABI3BP,
DNMBP, DAZAP2, STX16, PTCH1, MSI2, CNPY4, ATPSCKMT, HTR3A, EP300, ZBTB1, PCDH8, MIS18A, TENT2, PRKD3, AP5M1, RAD51AP1, ZCCHC14, H2BC4, JKAMP, SLC9A7, MTX1, NMB, ITGAE, OSTN, CADPS2,
ENPP1, PSORS1C1, MTERF1, SCRN2, U2SURP, RAB30, ERI3, IGF2BP2, FLVCR2, NSMF, FAM161B, CORO1C, PRPS1, SMAD7, SIKE1, SLC35A5, SOX5, NEK10, BSG, ZNF114, ASAH2B, STK32B, GRK6, E2F3, KANSL1L,
MICOS10, DLG1, ANKRD27, ODF2, EIPR1, SNX16, PPHLN1, VLDLR, RPL4, RHCE, TAF3, CAPN12, CALM1, CPNE8, COPS5, RPL15, SPOP, MTRFR, GET1, NTM, PTPDC1, HNF4G, NLRC5, ATN1, HLA-DQA1,
STRC, GPR160, GOLT1B, ZNF682, PCNX3, SH2D2A, SERHL2, ISG20L2, ARVCF, DENND2A, WRAP53, AVL9, PIK3R2, TAMALIN, PCLAF, GRIN1, SOX6, WIZ, ABCC1, RHOBTB2, RIBC1, WIPI1, MAP2K2, GTF2H3, TIPARP,
MICB, MYB, FAM120AOS, LRRIQ3, AARSD1, MON1B, NEK7, SLC13A4, PRDM10, AKR1D1, GRK4, CENPX, TP53RK, WDR53, ADAMTS3, MT1F, SQSTM1, FILIP1, ELK4, DNAJB8, NUP85, SLC38A12, AKAP10, KCNJ5, FZD5,
RCAN1, BCL10, SAP130, AXIN2, MYO5C, CPEB3, DDX55, TRMT11, UBE2H, RNPEP, MIB2, TTC28, DDAH1, MAP2K6, EFNB1, SDC1, ZNF521, CHDH, CASP8, PTP4A1, CTSD, NME1, RUNX1T1, DDR1, ZNF697,
RARA, LGMN, AMN, WDR41, TRAJ7, FANCL, CIPC, LRRC49, NUP133, TUB, SLC6A17, CORO2A, CDPF1, COPS3, NAT9, DNAJB1, SYPL1, RRS1, NBN, DYRK3, CYCS, HHIP, CRYM, PAM16, PDGFA,
GINS3, NSG2, COLGALT2, POLR2J, P2RX6, TCEAL9, GNB4, MECR, CTNNBIP1, CALM3, DENND3, GXYLT1, LLGL2, KBTBD11, SEC23IP, TGFBI, LSM8, RNF145, PSMA6, PPFIA1, C6orf58, ADAT3, PKNOX1, EIF1AD, PSMD10,
HARBI1, UPK3BL1, ANKLE2, ELL, NHLRC4, IFT52, CASP2, UCP2, ADGRF2P, ANAPC10, GAK, B3GLCT, ACSF2, MTPAP, CDKN1C, MED30, DRC8, GSTM3, WAC, DPP9, ESRRA, EML2, SGSM2, TNFSF13, PITX1,
BCL3, MCU, MCCC2, ELP3, PHF11, ZBTB10, MYOM2, KLHL36, FBH1, NXPH4, NAA80, DLL1, HJURP, UBE4A, LMO4, CEP250, RAB4A, NUMA1, FBXO45, PTPN4, CRIP3, MARVELD1, TMEM141, TRIM44, VCPKMT,
ATP2A3, CMSS1, REV1, DOCK7, DUS1L, ABHD3, HEXIM1, ARB2A, CCT5, NAALADL2, NUF2, VASP, BFSP1, TMEM248, FBXO21, ACAT2, PCIF1, ZNF761, MYO18A, IFRD1, AQP10, FTCDNL1, TMEM183A, FGD1, NPAT,
MET, MITD1, RECK, HACD3, ZNF45, CDC42BPA, AXIN1, CPE, SNCAIP, ZNF786, ANKRD13A, NFATC4, DIABLO, LAMTOR5, GOLPH3, ZMYND8, CENPM, C5orf47, UNC80, COIL, NPR3, FGD4, ESR2, FAM20A, BMPR1B,
FOXK2, AP3S2, CDK12, TRAV40, MCM7, TOMM6, CLPP, HRAS, PSMC4, FAM3C, CCL15, ASB7, ABCA3, RAB11FIP4, AREL1, GSTO1, RBIS, DENND4A, GBE1, GPHRA, AGPAT3, EFCAB10, LRRC7, KIFAP3, RBX1,
DNMT3B, CAPN14, ZNF207, ZNF391, FKBP4, CAPN2, CDR2L, SDHAF2, NDRG1, CYTH1, PBX2, DENND11, YY1AP1, MCM5, SLC35D4, PELI3, ITGB3BP, AMIGO1, KLK10, NFIB, FAM120A, SAP30, ZNF175, NOCT, TNIP3,
CAPZB, POLM, BPHL, MPPE1, SETDB1, CPED1, MYO10, HECTD2, SNRK, SET, DLD, BNC2, NABP1, ADAMTSL5, MRPS24, CEBPA, SPECC1, PLXND1, IMMP2L, TANGO2, NECTIN2, ALG2, DAP3, RNF11, SPAG9,
ZNF514, RNF146, IRF4, DPH3, G6PC3, PRKCSH, SEC14L1, HOXB9, CMC4, TRA2B, CAP1, TUBE1, COPZ1, PTPRD, PLIN4, MRPL40, RTF2, GTF3C1, GPR21, RASSF4, SELENOV, ASXL2, NQO2, DNM2, PXMP4,
FAM221B, WDR54, MAN2A2, MIA3, ZNF565, FAM117A, AKT3, RPL6, MINDY1, PDHA1, RBM28, COPRS, PBX1, ZDHHC1, DDX47, NECAB1, MIF, TSHZ2, NAGA, MRPL43, RDH10, FAT3, GAS7, FSTL3, KCNJ10,
CBX5, GGCX, FAM228B, GNAO1, EARS2, LMBRD2, SYNPO, ZNF48, CCDC167, CNOT3, SLC37A3, RGS5, ZEB2, CFDP1, ZNF768, ME1, STUB1, OXCT1, ZBTB14, AGPAT5, TRIM46, CYB561A3, RPS19, ATP8A2, RAVER2,
NMNAT1, MARK3, ZNF284, PSTK, SELENON, DDX59, EPS8L1, AK7, LCORL, NFKBIA, ESRP1, ZNF23, CDK5RAP1, TMEM64, SLC6A1, PPA1, VAPA, DNAJC18, PHF20, B4GALT1, NCAPG2, DISC1, SHROOM3, IL6R, DLC1,
WDR90, L3HYPDH, ZNF3, TBC1D32, BAG5, ULK3, TRIB3, ZNF280C, ARHGEF6, ODC1, TSPAN12, TBXAS1, TFEB, IL12B, LCOR, TSFM, SUGCT, CNOT12, HMGCR, SBK1, CBLN3, CATSPERD, B4GALT3, HEY2, BMERB1,
OSBP2, DGKA, PRCP, PLPP3, MPI, VSTM2B, CA13, SMPD4, MXD1, PIN4, XXYLT1, FHIP2B, NDST1, PNPO, DENND1C, MMP11, CENPT, PLXDC1, SLC44A1, TMEM253, CDNF, SLC7A7, GAD2, NECTIN3, SEC22C,
ZFHX2, RAB11FIP3, COPS7B, DERA, FABP3, DLX1, WNT9B, MPND, MBTD1, C19orf47, CACFD1, ISOC1, UNC13D, ARHGAP23, INSYN2B, WDR13, LMAN1L, SLC20A2, ANKRD34A, SYNJ1, EPHA7, DSTN, FGFR1OP2, EPHA4, GFOD2,
SLC16A5, IFT70B, BTG1, GJC1, HTR3B, ADAMTSL4, ATP6V0A1, NBPF12, EIF4ENIF1, ARL14EP, GNG4, LUC7L, ATF7, TMEM145, PLCL1, VPS29, ITGA11, CC2D2A, ANGPTL4, GPR137C, FDFT1, PVRIG, DGAT1, AMPD2, CDKN3,
KLHL41, SLC27A6, ZNF488, SSBP1, CALM2, EML6, SCCPDH, ALKBH7, POU2F1, MEAK7, CDC123, STON1, ADAMTS1, CDH1, CCDC22, NUPR1, NUDT19, LDHA, TDG, FYTTD1, STK38L, SMPD2, SAMD4A, MTG2, EMC4,
TRPA1, PRRG1, RSPH3, ZNF875, PGAM1, STOX2, ARHGEF19, TOP2B, TNFAIP2, MATN1, VILL, SNX30, ABHD16A, RALGAPB, SYT6, SYNJ2BP-COX16, PRRC2A, MTCL3, MXI1, STON2, KLHDC8A, EID1, MAP7, GDAP1, FAM13A,
ARNT2, GCDH, ADGRA3, SPTAN1, CHFR, UTP18, INTS13, ATOH8, TMEM117, RNF19A, ZRSR2, NDUFA6, LGR6, SYNE2, CDC42SE1, ISG15, SIX2, GZF1, ACSL3, MFHAS1, RARG, RAB2A, BBIP1, SLC2A8, GEMIN7,
MTHFSD, OSBPL10, SEC13, CACNA1H, SLC39A13, BAG6, JAM3, GPSM1, PISD, SRP54, VPS53, CSNK1G1, PWP1, ARHGAP45, LYPD6, MRPS31, INAFM1, CTNNAL1, C12orf57, TDRKH, NUDT2, BEST4, ATXN7, DPP8, NEFL,
RNF217, PRR7, GOLGA4, EIF5A, TARS2, PCBP2, COL9A2, TM2D2, SRP72, LSM5, SMARCC2, ENOSF1, SLCO4C1, TBC1D22A, ZSWIM8, G2E3, POLR2A, CSPG4, ATP6V0A2, TDRD7, SEC16A, PSMB5, MSTO1, TRIM3, BIN1,
SLC37A1, HYCC1, LIN9, AMPH, DEPP1, YARS2, SAYSD1, DNAH2, ADAMTS9, YIF1A, CRIP1, CCDC150, PFN4, SRGAP2C, QPRT, CDK5, SLC25A25, MFAP3L, TMEM256-PLSCR3, TP73, MAN2B2, EIF4E3, CHM, TGFBRAP1, ATPAF1,
CEP44, DAP, UBE2L6, FZD8, S100A11, ELAVL3, KIAA1614, PTK7, SLC38A2, FHIP1A, LAMC1, MEF2C, FBXL4, B9D1, RAPGEF4, GPR161, AHCYL1, MSI1, SNAPC5, PIK3R1, BAIAP3, CELSR2, DNM1, CACNB3, ADGRD2,
BCL9, CLPB, SS18L2, ZNF569, MINDY2, PPP1R42, MAPK4, HECA, SPCS1, PPP1R11, AP1G1, LIG3, PPP1R9A, PTTG1, ACBD7, DPF1, RBBP8, MRM3, SOCS7, RANBP3, ANO6, UBN1, KLC4, PRPF40A, PIGH,
PLXNA4, LYPD6B, FAM13B, RHOBTB3, EPS8, NOP2, AIMP2, ADCYAP1, VAV3, DYRK4, RUBCN, KIAA1958, P3H2, GRAMD2B, PROKR1, TOMM40, DENND1A, BLOC1S3, WDFY3, KCTD3, ZBTB3, ARL2BP, CDK13, RELA, SHBG,
TMEM221, MB21D2, NDUFAF1, FRG1, SLC29A1, ZDHHC7, EPHB3, KLHDC1, SHF, LYRM9, TMED7, PPP1R12C, FAM110B, HNRNPAB, PRKAA1, ZFAND1, H2BC18, STAU2, SH3D19, MXRA7, RETSAT, COG6, KHDC4, WDSUB1, TSR1,
ZC3H12C, NRTN, THAP4, RAB29, EPB41L4B, CAPN5, ALG10, PASK, TMEM165, RALGDS, SEMA3C, CAMK4, ATP5PD, ADGRL2, TRAPPC8, STAT1, STRN, MEF2D, AFF4, CLTA, RBBP5, POFUT2, PSMD6, RGPD8, PAX9,
RPS8, PSMD9, MAPK14, KCNK12, SFT2D3, SURF2, DLX6, CLOCK, JMY, AKT2, RNF181, LAMP1, LHX4, ZNF362, SOX7, COL4A6, BICC1, H4C1, NDUFB5, OGA, TIMM44, RBM8A, BICDL1, HBP1, EPB41,
LPAR3, THAP1, THBS3, KANSL2, RBM27, HUS1, COX7A2, PTGES3L, FRMPD1, SIRAL2, GLS2, COMMD3-BMI1, ASIC2, SKP2, EXOC5, NUDCD3, RUNX1, TBK1, LTBP1, SAR1B, TMED9, PRSS35, PREPL, COPS7A, TIMMDC1,
PDPK1, TTC8, IGSF8, TECPR2, CYB5R1, EBF1, TBC1D17, ARMH4, AHRR, AP1S2, FCF1, TCF7L2, TTC13, EFCAB13, CARM1, PTPN9, CNIH2, YPEL4, EZR, NUB1, NUDT11, NSUN4, ANXA2, HPCA, HSPB6,
MBD6, ELMOD3, POLR1D, ACVR1B, ANAPC4, ICMT, SHISA2, MIB1, UBE3D, MASP2, DYRK1B, LTBP4, CNOT6, HDGFL3, KPNA6, SLC3A2, HMMR, PTPRU, SMARCA4, CFAP36, TAFAZZIN, KLHDC8B, ARHGDIA, CFAP206, DDHD2,
TRPV2, CTBP2, EBNA1BP2, ABT1, TPM3, GBA1, PARN, SEC24C, FZD1, FRRS1, TMEM65, B3GAT1, PFDN2, AHI1, EFEMP2, COL4A5, DBN1, ACTMAP, HDAC8, RPS6KA1, CACNA1E, VOPP1, PPP4R4, DDX18, ZNF138,
PCSK4, ITPR2, COASY, RNH1, MARCHF9, PCDHB2, GM2A, RAP1B, LYSET, PABPN1, ZNF782, TRAK2, IGSF9B, NAXE, GATAD1, EIF3B, UBE4B, PSMB4, CD164, ENTPD4, TFB1M, ADAM10, OCEL1, HACL2, GPD1,
CDKL5, FLNA, HAUS4, RIMS1, MECOM, WNT7B, AFG3L2, C1QTNF2, NAPA, VTN, GPR85, PRR34, LDOC1, TP53I11, NFATC3, WNT10A, ZBTB17, NUBP1, SH3BP2, KMT2A, GTPBP6, PPP4R2, NRF1, XIAP, TMBIM6,
PTGS2, CIZ1, STMN3
